double-stranded RNA binding
Homo sapiens, Harmonizome dataset GO Molecular Function Annotations 2025

Interacting selectively and non-covalently with double-stranded RNA. (Gene Ontology, GO_0003725)

Link: http://amigo.geneontology.org/amigo/term/GO:0003725
Set type: molecular function
Association: gene-molecular function associations from curated gene annotations
Measurement: association by literature curation

Genes (72):
AGO3, RIGI, MTDH, RC3H2, SUPV3L1, HSPD1, SLC3A2, TLR3, DDX60L, EIF4A1, ACTN1, TUBB4B, STAU1, ADAD1, SIDT1, EIF4H, STAU2, MBNL1, DICER1, TUBA1B, TLR7, DUS2, OASL, ZBP1, NLRP6,
ELAVL1, HNRNPU, SIDT2, ILF3, LRRFIP1, NLRP1, PRKRA, RC3H1, APTX, TFRC, DDX60, STRBP, AGO4, DHX58, OAS2, ZFR2, ZNF346, AGO1, MSN, ADARB2, VIM, MYH4, ILF2, ADAD2, TLR8,
HSP90AB1, DGCR8, RFTN1, ADARB1, OAS1, TARBP2, ADAR, A1CF, DHX30, DHX36, WHR1, PRKRIP1, EIF2AK2, EIF4B, OAS3, CLTC, DHX15, DHX33, ZFR, AGO2, IFIH1, DHX9
